# Sleeplessness

Organism: Homo sapiens
Source: DisGeNET, curated associations
Class: Sign or Symptom

Associated genes (4):
- MEIS1 (Meis homeobox 1): score 0.33; CTD; 1 papers
- ADORA2A (adenosine A2a receptor): score 0.32; CTD; 1 papers
- GABRB3 (gamma-aminobutyric acid type A receptor subunit beta3): score 0.30; CTD; 1 papers
- LMX1B (LIM homeobox transcription factor 1 beta): score 0.30; CTD; 1 papers

UMLS: C0917801
